Organism: Homo sapiens
Source: miEAA, miRBase Seed family mature

microRNAs (2):
- hsa-miR-520a-5p
- hsa-miR-525-5p

microRNA set: UCCAGAG
